# dendritic filopodium

Organism: Mus musculus
Source: Gene Ontology annotations
Aspect: cellular component
Evidence codes: IDA direct assay; IEA electronic annotation; ISO sequence orthology; ISS sequence or structural similarity

A small, membranous protrusion found primarily on dendritic stretches of developing neurons. May receive synaptic input, and can develop into dendritic spines.

Genes annotated directly (1):
- Fmr1 (fragile X messenger ribonucleoprotein 1): located in, IDA PMID:16631377; IDA PMID:18539120; ISS; ISO; 1 more

Genes annotated directly: located in, ISO (4):
Dbn1 Map2 Nsf Src

Identifier: GO:1902737
Synonyms: dendrite filopodium
Parent terms: is a filopodium; is a neuron projection; part of dendrite
